VRK1 (VRK serine/threonine kinase 1)
Homo sapiens, KEA3, ARCHS4.coexp library

Content: genes co-expressed with the kinase across public RNA-seq samples

Co-expressed genes (300):
SMC2, DNAJC9, PA2G4, PARPBP, CIP2A, CHAC2, POLQ, MMS22L, CCNB2, MRPS18C, NUP37, CDC123, SNRNP40, POLR3G, KIF2C, DLGAP5, CSE1L, HSPE1, PTMA, HMGB3, CKS2, BRCA2, SYNCRIP, DCAF13, KIF14,
TIPIN, KIF18A, MRPL47, PRPF40A, PTGES3, MCM4, NR6A1, CCDC138, CCNA2, EEF1E1, SLIRP, HAT1, KIF4A, CENPM, DEK, MRPL3, RAD51AP1, CDCA2, RFC4, ABCE1, BARD1, TFAM, CRIPTO, PAICS, CLSPN,
CCT6A, TIMM8A, EIF3E, SGO1, CENPH, ACTL6A, CDK1, CENPW, RNASEH2A, RPL39L, SLC16A1, PSMB2, MCM6, NASP, SRSF3, PRDX3, MCM3, DHFR, HMMR, RPF2, HELLS, PSMA4, NUP107, DBF4, NUSAP1,
TMEM14B, NPM1, SNRPD3, KIF11, STIL, CDKN3, RRM1, PIMREG, PSMB5, LSM5, DDX18, BIRC5, ATAD5, HMGB1, CDCA5, LSM3, MAGOHB, CCNB1, CDCA7, L1TD1, BLM, MRPL51, EXOSC3, PSMG1, EXOSC8,
PRC1, ZGRF1, SMC4, FANCL, NEIL3, TTK, DPY30, CENPE, BUB1B, SPDL1, FANCI, PCNA, SMC3, DNA2, NUF2, NUP35, LDHB, RRM2, SLC25A5, NDUFAF4, RAD54L, PSMA2, ERCC6L, HAUS1, CDC25C,
SGO2, RFC5, SF3B6, ESCO2, MCM10, NOL11, MND1, MIS18A, USP1, TIMM10, FBXO5, BUB1, CACYBP, PSMD14, SARNP, PAK1IP1, ATP5PO, AURKA, NDC80, CENPK, RAD54B, XRCC6, ILF2, MCM7, TXNDC17,
RANBP1, FEN1, KNSTRN, TPX2, OIP5, CDC25A, CCT4, CKS1B, SUPT16H, DIAPH3, HMGN2, SNRPG, RSL1D1, SNRNP25, UBE2T, TCP1, ADSL, CDCA3, CENPU, KIF20B, SRSF10, MRPL39, EXO1, TMX1, NCAPG,
HDAC2, SASS6, NDUFB6, KPNA2, SUV39H2, SKA3, G3BP1, UBE2N, PLK4, H2AZ1, DDIAS, LRR1, SUMO2, GMNN, SNRPA1, SNRPD1, HSPD1, SSBP1, TYMS, MELK, ENY2, NCAPH, RAD51, NAE1, FKBP3,
GGCT, AURKB, E2F8, KIF23, BUB3, CDC7, HMGB2, EIF3M, ORC1, PFDN4, ZWILCH, FANCD2, CDCA8, SAAL1, SRP9, ATP5PB, XRCC5, SUMO1, SNRPC, SKA2, DSCC1, SNRPD2, RPP30, SINHCAF, CKAP2L,
CCT8, CENPN, ARHGAP11A, KNOP1, MRPL42, MAD2L1, ASPM, NDC1, PCLAF, MSH2, PRIM1, MRPL13, USP44, TRMT10C, SNRPF, POLE2, TMPO, TIMCC, GTF3C6, SF3A3, MASTL, RMI2, EIF2S1, CBX3, DTYMK,
DTL, EXOSC9, ABRACL, MRPS9, GINS1, HNRNPA1, UBE2V2, MRPL22, GINS2, SNRPE, BRIX1, NCAPG2, TOP2A, CPSF3, CDC6, CHEK1, TMEM97, NIFK, NME1, TUBA1B, HJURP, ECT2, ZWINT, PSIP1, SSB,
EIF4E, WDHD1, CKAP2, PSMA3, NOC3L, SET, RFC3, WDR12, BRCA1, POMP, ATP5F1C, CDC45, DEPDC1, TERF1, CCT5, CCT2, MTFR2, DNAJC8, WDR76, LIN9, RPA3, DEPDC1B, RFC2, TOMM5, RAN
